microRNA set: positive regulation of inflammatory response to wounding (GO:0106016)
Species: Homo sapiens
Database: miEAA, GO Annotations mature

microRNAs (1):
hsa-miR-21-5p
